Transcription factor: TFDP1 (transcription factor Dp-1)
Species: Homo sapiens
Database: ChEA3 tissue library, muscle
Content: genes co-expressed with the factor in samples of this tissue

Co-expressed genes (300):
RRAGA, EIF2B1, SUMO3, SZRD1, TEX261, ADISSP, C9orf40, FN3KRP, PRPF19, UBE2A, TMEM109, SRM, ACD, DUT, TCF19, EIF5A, URM1, PTGES3, TSPAN17, RAC1, THAP10, EMD, KPTN, MAPKAP1, ERCC3,
MRFAP1, PDAP1, ATIC, FEN1, RPA1, ARL6IP6, DCK, WDR5, ELK1, UBR7, TRAPPC1, CDKN2D, CAPZB, DCTPP1, COPS7A, TK1, MGME1, METTL13, TSR2, BCL2L12, HNRNPUL2, COPS6, SSNA1, CTU2, EIF2AK1,
IRAK1, POLD2, CALM3, ARF5, SNX12, HMBS, RAB7A, COASY, C11orf68, CENPO, TSLIG3A, PIGW, AKT1S1, CDKN2C, NAA10, DCLRE1B, HOXC4, PPP2R5D, WRAP73, CMAS, FPGS, GPRIN1, POLR2E, CHMP1A, RPS6KA4,
CBX1, TAF15, MOSPD3, ABHD14B, UBE2E3, CMTM8, GAR1, GLYR1, ZMYND19, NSUN2, ERLIN1, B4GALT2, GSK3A, TMEM177, ZDHHC5, MCAT, CFAP298, HGH1, CCM2, CENPQ, FTSJ1, UXS1, PSMC3IP, EIPR1, PSME3,
PFDN6, VAMP3, SMPD4, RP11-163O19.8, BORCS8-MEF2B, ALDH9A1, SAC3D1, MEPCE, RMDN3, SRSF2, ARPC5L, CCDC71, ERAL1, VAX2, TMEM9B, FAM120A, MTFR2, HNRNPAB, NUDT15, CAPNS1, SNX3, ATXN10, SHCBP1, PPP1CA, TAF6,
PPM1G, ENOPH1, ENTR1, RAB14, RP4-657E11.10, FCF1P2, PPP1R7, U2AF2, PRPS1, MPG, GEMIN4, TRIP13, IPO4, TATDN2, ASF1B, SLBP, SRP68, AGPAT1, TMEM250, RMI1, RRM2, PEX10, BCS1L, TRAPPC14, BCKDK,
GS1-393G12.13, CHCHD2, SKA3, USP39, CHMP4B, FBXL6, PHF19, HDGF, PLA2G12AP1, EI24, RRP9, PIAS3, PARP3, IKBKG, TAGLN2, PAQR4, RP4-583P15.15, ARHGDIA, PFN1, CFAP184, TUBG1, RNPEP, TMEM203, YBEY, POLE3,
TELO2, DNLZ, SIGMAR1, VAMP5, KMT5A, CHAC2, ACTR2, SNRPA, SLC2A4RG, DRAP1, CISD3, PSMC5, MZT1, MAPK3, UBE2I, RP11-73M18.2, ARL2BP, FKBPL, PPP1R8, BANF1, RUSC1, CUEDC2, DCTN3, NCAPG2, NAPA,
STRAP, PI4KB, MELK, SNRPB, LSM4, APH1A, CTC-429P9.4, ARF6, TADA3, TMEM256-PLSCR3, RAB1B, COPRS, UBE2J2, CAPN1, EIF3I, PPDPF, LIME1, GRWD1, TSLIG3B, GNL1, KCTD5, ZSCAN12P1, CDC37, CSNK1G2, CCNE2,
RFXAP, C22orf46P, SMYD5, PYURF, RUMY2, C10orf88, MRM2, JAGN1, ENTREP3, PMVK, F8A1, OAZ1, CSTF2, ZWINT, DCTD, CDC45, ITGB1BP1, ZWILCH, EDC3, IGLV5-52, PYCR2, C16orf86, POLE4, YY2, AIDA,
NCLN, PLPPR2, POC1A, TUBA1C, CHRAC1, STRA13, CCDC51, ZFYVE19, FKBP1A, RUMY1, POLA2, DHFRP1, PARK7, ITPA, SLC4A11, LAMTOR1, AC083899.3, STX10, SPDYE17, GLO1, EMC7, CHAMP1, KIFC1, PBK, PDF,
TACC3, PPP1R14B, ZDHHC8, RAB5IF, ERGIC1, CCT7, PKMYT1, POMGNT2, POLDIP3, DDX1, SHKBP1, RRM1, RAB35, SENP3, HPRT1, PPP2CB, KIF22, BYSL, HNRNPH3, BRMS1L, HDAC3, APOBEC3B, NDOR1, CDK11B, RAD51
